Gene set: GOBP_GLUCOSE_METABOLIC_PROCESS
Species: Mus musculus
Database: MSigDB 2026.2.Mm, GO biological process
Description: glucose metabolic process
Exact source: GO:0006006

Members (240):
Pgp, Lrp5, Gapdhrt, Pfkfb1, Per2, Adpgk, Wdtc1, Got1, Kbtbd2, G6pc2, Sesn2, Bad, Foxk2, Atf3, Bckdk, Clk2, Arpp19, Mir143, C1qtnf1, Igfbp4, Pdk3, Acadm, Gnmt, Mapk14, Adipoq,
Mdh2, Pdx1, Oma1, Npy1r, Bola3, Pfkp, Sorbs1, Cry1, Fabp5, Adra1b, Lep, Fabp1, Onecut1, Irs1, C1qtnf3, G6pc3, Pth, Usf1, Oas1d, Mdh1, Slc25a11, Sirt6, G6pdx, Oas1e, Gdf2,
Eno2, Slc37a4, Adcy10, G6pd2, Adipor1, Obp2a, Phkb, Pik3ca, Foxk1, Rorc, Slc25a13, Pcx, Aldoa, Ptpn2, Gpd2, Nnmt, Nkx1-1, Zfp692, Car5a, Creb1, Mtcl2, Kcnj11, Pik3r1, Sik1, Gapdhrt2,
Lepr, Ep300, Tox4, Slc45a3, Dgat2, Igf2, C1qtnf2, Pdk2, Epm2aip1, Slc39a14, Mup1, Cpt1a, Tpi1, Cd101, Slc25a10, Supt20, Fbn2, Fbn1, Pdk4, Mup2, Kat2a, Pdk1, Dyrk2, Igf1, Kat2b,
Slc2a8, Serpina12, Snord35a, Sirt7, Oas1c, Pgm2, Tnf, Hkdc1, Foxo1, Insr, Sirt1, Prkag1, Nisch, Yap1, C1qtnf12, Gpld1, Nr3c1, Apod, Gpt, Hnf4a, Igfbp3, Pfkfb4, Ppp1ca, Slc35b4, Gpd1,
Prkaca, Tfap2b, Eno1, Cartpt, Ppp4r3a, Cd36, Rbp4, Myc, Oprm1, Ppp4r3b, Pkm, Xpc, Zfp92, Il6, Eno3, Dgkq, Pgk1, Ncoa2, Mup11, Oas1f, Ctdspl2, Pfkl, Slc25a12, Errfi1, Aldoc,
Nr0b1, Gapdh, Src, Fbp2, Tcf7l2, Prkag2, Ganc, Pgk2, Snord32a, Hk1, G6pc1, Oas1h, Fgl1, Serp1, Akt2, Snord34, Ppp1r3e, Oas1a, Ins2, Hmgb1, Pmaip1, Stk11, Sds, Crtc2, Atf4,
Mst1, Ogt, Kcnq1, Rora, Pfkm, Bcl2l13, Lcmt1, Aldob, Gapdhs, Snord33, Gcg, Rgn, Hectd4, Gdpgp1, Phka1, Acacb, Hk2, Prkaa1, Ins1, Ppargc1a, Hif1a, Hk3, Ppara, Gpr87, Fam3a,
Lipa, Ppp1r3b, Ranbp2, Galm, Phkg2, Wdr5, Ddb1, Akt1, Ppp1r3g, Usp7, Pck2, Dcxr, Tff3, Brat1, Fbp1, Esrrb, Inppl1, Pgam1, Nfe2l1, Mup5, Mup3, Irs2, Mir423, Gpt2, Prkag3,
Adora2b, Zmpste24, Pfkfb2, Gnb3, Mup4, Pgm1, Nln, Pck1, H6pd, Pgam2, Gpi1, Erfe, Cbr2, Mlycd, Gck
